Organism: Homo sapiens
Source: Harmonizome dataset GO Biological Process Annotations 2023
Set type: biological process
Association: gene-biological process associations from curated gene annotations
Measurement: association by literature curation

Genes (60):
- ADAM8 (ADAM metallopeptidase domain 8)
- ADAM9 (ADAM metallopeptidase domain 9)
- ADRA2A (adrenoceptor alpha 2A)
- ANGPTL8 (angiopoietin like 8)
- APOE (apolipoprotein E)
- ASPH (aspartate beta-hydroxylase)
- ASTL (astacin like metalloendopeptidase)
- ATP5IF1 (ATP synthase inhibitory factor subunit 1)
- AURKAIP1 (aurora kinase A interacting protein 1)
- BAD (BCL2 associated agonist of cell death)
- BAG2 (BAG cochaperone 2)
- BAK1 (BCL2 antagonist/killer 1)
- BTRC (beta-transducin repeat containing E3 ubiquitin protein ligase)
- CAPN3 (calpain 3)
- CASP8 (caspase 8)
- CCBE1 (collagen and calcium binding EGF domains 1)
- CLN6 (CLN6 transmembrane ER protein)
- CTSC (cathepsin C)
- CTSH (cathepsin H)
- CTSK (cathepsin K)
- CTSL (cathepsin L)
- CTSS (cathepsin S)
- CTSV (cathepsin V)
- CYFIP2 (cytoplasmic FMR1 interacting protein 2)
- FADD (Fas associated via death domain)
- FBXW11 (F-box and WD repeat domain containing 11)
- FGFR4 (fibroblast growth factor receptor 4)
- FURIN (furin, paired basic amino acid cleaving enzyme)
- GBA1 (glucosylceramidase beta 1)
- GPLD1 (glycosylphosphatidylinositol specific phospholipase D1)
- HDAC2 (histone deacetylase 2)
- IFNG (interferon gamma)
- IL1B (interleukin 1 beta)
- IST1 (IST1 factor associated with ESCRT-III)
- MAPK12 (mitogen-activated protein kinase 12)
- NDUFA13 (NADH:ubiquinone oxidoreductase subunit A13)
- NKD2 (NKD inhibitor of Wnt signaling pathway 2)
- NLRC4 (NLR family CARD domain containing 4)
- NRDC (nardilysin convertase)
- OGT (O-linked N-acetylglucosamine (GlcNAc) transferase)
- PACSIN3 (protein kinase C and casein kinase substrate in neurons 3)
- PERP (p53 apoptosis effector related to PMP22)
- PINK1 (PTEN induced kinase 1)
- PLK1 (polo like kinase 1)
- PRSS22 (serine protease 22)
- RCAN3 (regulator of calcineurin 3)
- RHBDD1 (rhomboid domain containing 1)
- SH3D19 (SH3 domain containing 19)
- SNX33 (sorting nexin 33)
- SNX9 (sorting nexin 9)
- STUB1 (STIP1 homology and U-box containing protein 1)
- TANK (TRAF family member associated NFKB activator)
- TBC1D10A (TBC1 domain family member 10A)
- TNF (tumor necrosis factor)
- TNFRSF1B (TNF receptor superfamily member 1B)
- TNIP1 (TNFAIP3 interacting protein 1)
- TNP1 (transition protein 1)
- TNP2 (transition protein 2)
- TRIM32 (tripartite motif containing 32)
- ZC3H12A (zinc finger CCCH-type containing 12A)

Set: positive regulation of proteolysis
Any process that activates or increases the frequency, rate or extent of the hydrolysis of a peptide bond or bonds within a protein. (Gene Ontology, GO_0045862)
Link: http://amigo.geneontology.org/amigo/term/GO_0045862
